# extracellular membrane-bounded organelle

Organism: Homo sapiens
Source: Harmonizome dataset COMPARTMENTS Text-mining Protein Localization Evidence Scores
Set type: cellular component
Association: protein-cellular component associations from automated text-mining of biomedical literature
Measurement: association by text-mining

Organized structure of distinctive morphology and function, bounded by a lipid bilayer membrane and occurring outside the cell. (Gene Ontology, GO_0065010)

Genes (333):
DIS3, EXOSC2, CD63, EXOSC4, CD9, CD81, EXOSC5, EXOSC8, SKIC2, DIS3L2, EXOSC3, MFGE8, TSG101, MIR21, ZC3HAV1, DIS3L, STEAP3, XRN1, ZCCHC7, SMPD3, KHSRP, PNPT1, CD4, AGO2, HSPA4,
HLA-B, EXOSC10, PARN, KLRK1, SKIC8, RAB27B, TENT4A, CD86, MIR17, EXOSC9, MIR210, SKIC3, MIR223, DDX19B, AQP2, CD80, RAB27A, FASLG, TFRC, TSPAN8, CD24, MIR192, RBM7, LRRC24, CHMP4C,
FLOT1, ICAM1, ADAM10, XRN2, LSM1, RHBDD1, CNOT10, PRNP, MICA, DCPS, TENT4B, NRDC, MIR221, C1D, TXNDC16, CD40, ULBP1, L1CAM, CDH17, MIR222, MIR22, GTPBP1, GPRC5B, TIMD4, MIR19A,
EFNA3, FOXP3, MTREX, MPHOSPH6, RNASEH2A, JAK3, ANXA2, PROM1, TMPRSS2, LOC102724852, MYOC, MIR100, PABPN1, DCP2, CD82, MYD88, DPP4, FLOT2, TNFRSF1A, GLIPR1L1, ZCCHC8, TSPAN3, TBC1D10A, MIR203A, HSPA8,
MIR146A, LGALS9, DDX60, DICER1, HEPACAM, VPS4B, UMOD, NDFIP1, SNRNP200, MIR214, CSDE1, SSU72, NPHS2, EDIL3, ZC3H18, MIR145, MUC13, IGSF8, CARHSP1, BAG6, LGALS3BP, ADAM17, HSPD1, EGFR, TNF,
TLR3, GZMB, PABPC1, LAMP2, ARRDC1, SETX, PCF11, MUC16, MICB, ZNF185, MIR130B, SDCBP, TLR7, PDCD6IP, CD40LG, ANXA5, ISG20L2, RAB5B, CD276, LGALS3, LGALS13, LAMP1, MIR197, AKT1, VASN,
TNIK, WNT5A, KLK3, TPBG, ELAVL1, P2RX7, AQP11, NLRP8, CAV1, PRKAB1, ZNF512, SLC12A1, CST3, ARMC10, TLR4, TUG1, HSP90AA1, OSTC, PTEN, UTP3, MIR26B, AICDA, TMX2, CD59, PRSS8,
TBX1, AHSG, MIR98, ERBB2, MME, CIITA, CSF2, ZC3H14, VPS4A, CDC50A, TLR2, ZFP36, PDXK, EPCAM, GABRA3, SNX25, HLA-DMA, LGI3, CD44, FADS3, TP53, NIP7, WNT3A, TSPO, GLIPR2,
URM1, VRK1, NAB2, TRMT61A, MYRIP, ADI1, CD69, FOLH1, STAT3, AQP6, QTRT1, HLA-G, HSPA9, GIP, LYPD3, TNRC6B, PODXL, HSP90B1, ZNF692, MIRLET7D, EXPH5, VTA1, CD19, HLA-DRB1, CARD17P,
CYP17A1, DDX42, CD5L, MUC1, SLBP, MORF4, SNX31, SUPT5H, CANX, NEDD4, DGKA, ATP13A2, GRHL3, CD37, RPP14, HLA-A, PPP1R15B, F3, NLRP3, MIR133B, VEGFA, UTP20, AKT3, CXCL12, DHX30,
TNFSF10, CD34, TLR8, PRF1, PKHD1, SF3B3, MIR27B, ITGAM, USB1, ITGA3, RBMXL1, ERVW-1, S100A9, MAPK4, AQP1, CNOT6, AREG, IFI16, AHRR, MIR183, DKK4, SGMS2, LSM7, RASA3, CXCL11,
IFNA17, CD83, IDE, STC2, GCOM1, PDCD4, ULBP3, AQP7, ERI1, MIR107, DHX36, APP, LILRB2, UACA, MIB2, CD247, DENND1A, DNAAF10, F8, NXF1, DLL4, GFM2, IK, SLC22A8, MMP1,
WNT11, IFIT3, RBMX, SESN1, TGFB1, UPF1, RAI1, SEMA4A, LCN2, ITSN2, DAB2IP, ANXA1, NRAS, SLC5A4, SNAPIN, TET3, DNAH8, TNNT1, RNASE1, DEK, ANGPTL7, HRAS, ERVFRD-1, EFNA4, LTV1,
ERAP1, CASP3, GOLPH3, RAP2A, NCAM1, BIRC5, HLA-C, BACE1
